Organism: Homo sapiens
Source: KEA3, STRING library (part 1 of 2)
Content: functional partners from STRING

Associated proteins (4764):
A1BG-AS1, AAMDC, AASDH, ABCA6, ABCA7, ABCD2, ABCD4, ABCE1, ABHD12, ABHD12B, ABHD13, ABHD17A, ABHD17B, ABHD17C, ABI1, ABI2, ABI3, ABL1, ABL2, ABTB1, ACAD10, ACAP1, ACAP2, ACAP3, ACCS,
ACCSL, ACHE, ACIN1, ACKR3, ACLY, ACMSD, ACOT1, ACOT2, ACOT4, ACOT6, ACP1, ACP5, ACP7, ACSL5, ACTA1, ACTA2, ACTB, ACTBL2, ACTC1, ACTG1, ACTG2, ACTL10, ACTL6A, ACTL6B, ACTL7A,
ACTL7B, ACTL8, ACTL9, ACTN1, ACTN2, ACTN3, ACTN4, ACTR10, ACTR1A, ACTR1B, ACTR2, ACTR3, ACTR3B, ACTR3C, ACTR8, ACTRT1, ACTRT2, ACTRT3, ACVR1B, ACVRL1, ADAP1, ADAP2, ADAR, ADCY10, ADCYAP1R1,
ADGB, ADGRA3, ADGRB1, ADGRB3, ADGRD1, ADGRD2, ADGRE1, ADGRE2, ADGRE3, ADGRE5, ADGRF1, ADGRF2P, ADGRF3, ADGRF4, ADGRF5, ADGRG1, ADGRG2, ADGRG3, ADGRG4, ADGRG5, ADGRG6, ADGRG7, ADGRL1, ADGRL2, ADGRL3,
ADGRL4, ADH1C, ADK, ADORA2A, ADORA2B, ADORA3, ADPRM, ADRA1A, ADRA1B, ADRA1D, ADRB3, AEBP2, AFG2A, AFG2B, AFG3L2, AFP, AGAP1, AGAP10P, AGAP14P, AGAP2, AGAP3, AGAP4, AGAP5, AGAP6, AGFG1,
AGFG2, AGO1, AGO2, AGO3, AGO4, AGRN, AHI1, AIF1, AIF1L, AIFM1, AIMP2, AJUBA, AKAP3, AKAP8, AKT1, AKT2, AKT3, ALB, ALDH18A1, ALDH1A1, ALG1, ALG11, ALG1L1P, ALG1L2, ALG2,
ALG5, ALK, ALOX5, ALOX5AP, ALS2, AMBRA1, AMFR, AMH, AMPH, ANK1, ANK2, ANK3, ANKAR, ANKDD1A, ANKDD1B, ANKEF1, ANKFY1, ANKHD1, ANKK1, ANKLE1, ANKMY2, ANKRA2, ANKRD1, ANKRD10, ANKRD16,
ANKRD17, ANKRD18A, ANKRD18B, ANKRD2, ANKRD20A1, ANKRD20A2P, ANKRD20A3P, ANKRD20A4P, ANKRD22, ANKRD23, ANKRD24, ANKRD26, ANKRD27, ANKRD28, ANKRD29, ANKRD30A, ANKRD30B, ANKRD30BL, ANKRD35, ANKRD36, ANKRD36B, ANKRD36C, ANKRD37, ANKRD39, ANKRD42,
ANKRD44, ANKRD45, ANKRD46, ANKRD49, ANKRD50, ANKRD52, ANKRD53, ANKRD54, ANKRD55, ANKRD6, ANKRD60, ANKRD61, ANKRD62, ANKRD63, ANKRD65, ANKRD66, ANKRD7, ANKRD9, ANKS1A, ANKS1B, ANKS3, ANKS4B, ANKS6, AP1G2, AP1M1,
AP1M2, AP2M1, AP3B1, AP3B2, APAF1, APBA2, APBB1IP, APC, APC2, APH1A, APH1B, APLP2, APOA1, APOB, APOD, APOE, APP, APPBP2, APPL1, APPL2, AQP9, AQR, AR, ARAF, ARAP1,
ARAP2, ARAP3, AREL1, ARF1, ARF3, ARF4, ARF5, ARF6, ARFGAP1, ARFGAP2, ARFGAP3, ARFGEF1, ARFGEF2, ARHGAP24, ARHGAP27, ARHGAP9, ARHGDIB, ARHGEF11, ARHGEF15, ARHGEF16, ARHGEF19, ARHGEF2, ARHGEF26, ARHGEF28, ARHGEF3,
ARHGEF35, ARHGEF37, ARHGEF38, ARHGEF4, ARHGEF5, ARHGEF6, ARHGEF7, ARHGEF9, ARID2, ARID4A, ARID4B, ARL1, ARL10, ARL11, ARL13B, ARL14, ARL15, ARL16, ARL17A, ARL17B, ARL3, ARL4A, ARL4C, ARL4D, ARL5A,
ARL5B, ARL5C, ARL6, ARL8A, ARL8B, ARL9, ARPC1B, ARPC2, ARPC4, ARPC5, ARRDC1, ARRDC2, ARRDC3, ARRDC4, ARRDC5, ASAP1, ASAP2, ASAP3, ASB1, ASB10, ASB11, ASB12, ASB13, ASB14, ASB15,
ASB16, ASB18, ASB2, ASB3, ASB4, ASB5, ASB6, ASB7, ASB8, ASB9, ASCC1, ASCC3, ASH1L, ASMTL, ASPM, ASPN, ASXL1, ASZ1, ATAD1, ATAD2B, ATAT1, ATCAY, ATF2, ATF3, ATF4,
ATF6, ATF7, ATG10, ATG101, ATG12, ATG13, ATG14, ATG16L1, ATG16L2, ATG3, ATG4B, ATG4C, ATG4D, ATG5, ATG7, ATG9A, ATIC, ATM, ATMIN, ATN1, ATP10A, ATP10B, ATP10D, ATP11A, ATP11B,
ATP11C, ATP12A, ATP13A1, ATP13A2, ATP13A3, ATP13A4, ATP13A5, ATP1A1, ATP1A2, ATP1A3, ATP1A4, ATP2A1, ATP2A2, ATP2A3, ATP2B1, ATP2B2, ATP2B3, ATP2B4, ATP2C1, ATP2C2, ATP4A, ATP5F1A, ATP5F1B, ATP5MG, ATP6AP2,
ATP6V1G1, ATP6V1G2, ATP6V1G3, ATP7A, ATP7B, ATP8A1, ATP8A2, ATP8B1, ATP8B2, ATP8B3, ATP8B4, ATR, ATRX, ATXN1, ATXN2, ATXN2L, ATXN3, ATXN7, AURKA, AURKB, AURKC, AXIN1, AXIN2, AXL, AZI2,
BAAT, BACE1, BACE2, BAG1, BAG2, BAG3, BAG5, BAP1, BARD1, BATF, BATF2, BATF3, BAX, BAZ1A, BAZ1B, BAZ2A, BAZ2B, BBOX1, BBS10, BBS4, BCAS2, BCHE, BCKDHA, BCKDHB, BCKDK,
BCL11A, BCL11B, BCL2, BCL2A1, BCL2L1, BCL2L11, BCL3, BCL6, BCL6B, BCS1L, BDNF, BECN1, BIN1, BIRC2, BIRC3, BIRC5, BIRC6, BIRC7, BIRC8, BIVM-ERCC5, BLK, BLMH, BLNK, BLTP1, BLTP3B,
BMP10, BMP15, BMP2, BMP3, BMP4, BMP5, BMP6, BMP7, BMP8A, BMP8B, BMX, BOC, BOLA2, BOLA2B, BOLL, BPTF, BRAF, BRAP, BRD2, BRD3, BRD4, BRD8, BRDT, BRSK1, BRSK2,
BSN, BST1, BTK, BTRC, BUB1B-PAK6, BUD13, BUD31, C11orf58, C11orf96, C1QA, C1QB, C3AR1, C9orf72, CAB39, CAB39L, CABP1, CABP2, CABP4, CABP5, CABP7, CACNA1A, CACNA1B, CACNA1C, CACNA1D, CACNA1E,
CACNA1F, CACNA1S, CACUL1, CADPS2, CALB1, CALB2, CALCOCO2, CALM1, CALM2, CALM3, CALML3, CALML4, CALML5, CALML6, CALN1, CALU, CAMK1D, CAMK2A, CAMK2B, CAMK2D, CAMK2G, CAMKK1, CAMKK2, CANX, CAP1,
CAP2, CAPN1, CAPN10, CAPN11, CAPN12, CAPN13, CAPN14, CAPN15, CAPN2, CAPN3, CAPN5, CAPN6, CAPN7, CAPN8, CAPN9, CAPZA1, CAPZA2, CAPZA3, CAPZB, CARD10, CARD11, CARD14, CARD16, CARD9, CARNS1,
CASK, CASKIN1, CASKIN2, CASP1, CASP3, CASP5, CASP7, CASP8, CASP9, CAT, CAV1, CBL, CBLB, CBLC, CBX3, CCDC122, CCDC144A, CCDC158, CCDC186, CCDC43, CCDC62, CCL18, CCL3, CCL4, CCNA1,
CCNA2, CCNB1, CCNB2, CCNB3, CCND1, CCNE1, CCNE2, CCNF, CCNG1, CCNG2, CCNI, CCNI2, CCNJL, CCNO, CCNP, CCR1, CCR2, CCR3, CCR5, CCR6, CCRL2, CCT2, CCT3, CCT4, CCT5,
CCT6A, CCT6B, CCT7, CD14, CD180, CD19, CD1B, CD1C, CD200, CD200R1, CD22, CD247, CD2AP, CD300C, CD300LB, CD300LF, CD4, CD40, CD53, CD68, CD74, CD83, CD86, CD93, CDAN1,
CDC14A, CDC14B, CDC16, CDC25A, CDC25C, CDC27, CDC34, CDC37, CDC40, CDC42, CDC42BPA, CDC42BPB, CDC42BPG, CDC5L, CDH11, CDH23, CDK1, CDK12, CDK13, CDK14, CDK15, CDK16, CDK17, CDK18, CDK2,
CDK3, CDK4, CDK5, CDK5R1, CDK6, CDK8, CDKAL1, CDKN1A, CDKN1B, CDKN1C, CDKN2A, CDKN2B, CDKN2C, CDKN2D, CDKN3, CEACAM4, CEBPD, CECR2, CELF4, CELSR1, CENPA, CENPE, CENPF, CEP192, CEP97,
CERS1, CERS2, CETN1, CETN2, CETN3, CFAP52, CFD, CFL1, CFL2, CFLAR, CFP, CFTR, CHAD, CHCHD10, CHCHD2, CHD1L, CHD9, CHEK1, CHEK2, CHGB, CHKA, CHKB, CHL1, CHM, CHMP2B,
CHMP3, CHP1, CHP2, CHRD, CHRNA4, CHRNB2, CIB1, CIB2, CIB3, CIB4, CIRBP, CISD1, CISH, CIT, CKAP5, CLCN6, CLEC10A, CLEC12A, CLEC12B, CLEC4A, CLEC4D, CLEC4E, CLEC5A, CLEC7A, CLEC9A,
CLIC5, CLIP1, CLIP2, CLIP4, CLK1, CLK2, CLK3, CLK4, CLMN, CLN5, CLPB, CLRN3, CLTC, CLU, CLXN, CMKLR1, CNBD2, CNGB1, CNGB3, CNKSR1, CNKSR2, CNKSR3, CNOT9, CNTN1, CNTN2,
CNTN3, CNTN4, CNTN5, CNTN6, COA7, COASY, COL22A1, COL28A1, COL3A1, COL5A3, COL9A2, COLQ, COMT, COPS5, COQ2, COQ8A, CORIN, CORO1A, CORO1B, CORO1C, CORO2A, CORO2B, CORO6, COX4I1, COX7A2,
COXFA4, CP, CPLANE2, CPNE8, CPPED1, CPTP, CPVL, CREB1, CREB5, CREBBP, CRHR1, CRIP1, CRIP2, CRIP3, CRK, CRKL, CRNKL1, CRY1, CS, CSE1L, CSF1R, CSF2RB, CSNK1A1, CSNK1D, CSNK1E,
CSNK1G1, CSNK1G2, CSNK1G3, CSNK2A1, CSNK2A2, CSNK2A3, CSNK2B, CSRP1, CSRP2, CSRP3, CTCF, CTCFL, CTLA4, CTNNB1, CTNND1, CTR9, CTRL, CTSA, CTSB, CTSD, CTSE, CTSH, CTSK, CTSO, CTSS,
CTSZ, CTTNBP2, CTU1, CUEDC1, CUL1, CUL2, CUL3, CUL4A, CUL4B, CUL5, CUX2, CWC15, CWC22, CWC25, CWC27, CWF19L2, CX3CR1, CXCL11, CXCL8, CXCR1, CYBB, CYCS, CYLD, CYP1A2, CYP27A1,
CYP2B6, CYP2D6, CYP7B1, CYTH1, CYTH2, CYTH3, CYTH4, CYTIP, DAAM1, DAAM2, DACT1, DAG1, DAP, DAPK1, DAPP1, DAW1, DAZL, DBF4B, DBN1, DCAF1, DCAF11, DCAKD, DCLK1, DCLK2, DCN,
DCTN1, DCX, DDC, DDIT3, DDIT4, DDRGK1, DDX1, DDX10, DDX17, DDX18, DDX20, DDX21, DDX23, DDX24, DDX27, DDX28, DDX31, DDX39A, DDX39B, DDX3X, DDX4, DDX42, DDX43, DDX46, DDX47,
DDX49, DDX5, DDX50, DDX51, DDX53, DDX54, DDX55, DDX56, DDX59, DDX6, DDX60L, DECR1, DELE1, DENR, DERL1, DERL2, DERL3, DFFA, DGCR8, DGKQ, DHFR, DHFR2, DHTKD1, DHX15, DHX16,
DHX29, DHX30, DHX32, DHX33, DHX34, DHX35, DHX36, DHX37, DHX38, DHX40, DHX57, DHX8, DHX9, DIAPH1, DICER1, DIDO1, DIRAS1, DIRAS2, DIRAS3, DIS3, DIS3L, DIS3L2, DISC1, DIXDC1, DKK1,
DKK2, DLG1, DLG2, DLG3, DLG4, DLG5, DLX5, DMBX1, DMC1, DMD, DMPK, DMTF1, DNAAF1, DNAAF4, DNAH1, DNAH10, DNAH11, DNAH12, DNAH17, DNAH2, DNAH3, DNAH5, DNAH6, DNAH7, DNAH8,
DNAH9, DNAJA1, DNAJA2, DNAJA3, DNAJA4, DNAJB1, DNAJB11, DNAJB12, DNAJB13, DNAJB14, DNAJB2, DNAJB4, DNAJB5, DNAJB6, DNAJB7, DNAJB8, DNAJB9, DNAJC10, DNAJC11, DNAJC13, DNAJC16, DNAJC18, DNAJC21, DNAJC22, DNAJC24,
DNAJC25, DNAJC27, DNAJC3, DNAJC5, DNAJC5B, DNAJC5G, DNAJC6, DNAJC7, DNHD1, DNM1, DNM1L, DNM2, DNM3, DNMBP, DNMT1, DNTT, DOCK1, DOCK10, DOCK11, DOCK2, DOCK3, DOCK4, DOCK5, DOCK8, DOK1,
DOK2, DOK3, DOK4, DOK5, DOK6, DOK7, DOP1A, DPM1, DPYSL2, DQX1, DRC11, DRC11L, DRC8, DRD1, DRD2, DRD3, DRD4, DRD5, DROSHA, DRP2, DSP, DST, DSTN, DSTYK, DUOX1,
DUOX2, DUSP1, DUSP10, DUSP12, DUSP13B, DUSP14, DUSP15, DUSP16, DUSP18, DUSP19, DUSP2, DUSP21, DUSP22, DUSP23, DUSP26, DUSP28, DUSP29, DUSP3, DUSP4, DUSP5, DUSP6, DUSP7, DUSP8, DUSP9, DVL1,
DVL2, DVL3, DYNC1H1, DYNC2H1, DYRK1A, DYRK1B, DYRK2, DYRK3, DYRK4, DYSF, DYTN, DZANK1, DZIP1L, E2F1, E2F2, E2F3, E2F4, E2F5, E2F6, E2F7, E2F8, E4F1, EARS2, ECE1, ECE2,
ECEL1, ECHS1, ECT2L, EDA, EEA1, EEF1A1, EEF1A2, EEF1G, EEF2, EFCAB11, EFCAB13, EFCAB3, EFCAB6, EFCAB7, EFCAB9, EFHD2, EFL1, EFNA1, EFNA2, EFNA3, EFNA4, EFNA5, EFNB1, EFNB2, EFNB3,
EFTUD2, EGF, EGFLAM, EGFR, EGR1, EGR2, EGR3, EGR4, EHBP1, EHBP1L1, EHMT1, EHMT2, EIF4A1, EIF4A2, EIF4A3, EIF4B, EIF4E, EIF4E1B, EIF4E3, EIF4EBP1, EIF4EBP2, EIF4G1, EIF4G2, EIF4G3, EIF4H,
ELAC1, ELAC2, ELANE, ELAPOR2, ELAVL1, ELAVL2, ELAVL3, ELAVL4, ELOB, ELOC, ELP1, EMD, EN1, ENDOG, ENDOV, ENKUR, ENO1, ENO2, ENO3, ENO4, EOGT, EP300, EPB41L2, EPHA5, EPM2A,
EPPK1, EPRS1, EPS15, EPS15L1, EPS8L2, ERAS, ERBB2, ERBB3, ERBB4, ERBIN, ERCC2, ERCC5, ERCC8, ERLEC1, ERMN, ERN1, ERN2, ERP27, ERP44, ESPN, ESPNL, ESR1, ETNK1, ETNK2, EVA1C,
EVI2A, EVI2B, EVL, EVPL, EVPLL, EXO1, EXOC4, EXOG, EYS, EZH1, EZH2, EZR, F12, F13A1, FA2H, FADD, FAM151A, FAM151B, FAM174C, FAM218A, FAM47B, FAM47E, FANK1, FAS, FASLG,
FAT3, FAU, FAXDC2, FBLIM1, FBP1, FBP2, FBXL19, FBXO42, FBXO7, FBXO8, FBXW2, FBXW7, FCER1G, FCGR1A, FCGR1BP, FCGR2A, FCGR2B, FCGR3A, FCGR3B, FECH, FEM1A, FEM1B, FEM1C, FEN1, FER,
FES, FEZF1, FEZF2, FGD2, FGD3, FGF2, FGF20, FGF8, FGFR1, FGFR2, FGFR3, FGFR4, FGFRL1, FGL2, FGR, FHDC1, FHIT, FHL1, FHL2, FHL3, FHL5, FICD, FIG4, FIGN, FIGNL1,
FIS1, FIZ1, FKBP10, FKBP11, FKBP14, FKBP15, FKBP1A, FKBP1B, FKBP1C, FKBP2, FKBP3, FKBP4, FKBP5, FKBP6, FKBP7, FKBP8, FKBP9, FKBPL, FLII, FLNA, FLNB, FLNC, FLOT1, FLOT2, FLT1,
FLT3, FLT4, FMN1, FMN2, FMNL1, FMR1, FN1, FOLR2, FOLR3, FOS, FOSB, FOSL1, FOSL2, FOXA1, FOXA2, FOXA3, FOXB1, FOXB2, FOXC1, FOXC2, FOXD1, FOXD2, FOXD3, FOXD4, FOXD4L1,
FOXD4L3, FOXD4L4, FOXD4L5, FOXD4L6, FOXE1, FOXE3, FOXF1, FOXF2, FOXG1, FOXH1, FOXI1, FOXI2, FOXI3, FOXJ1, FOXJ2, FOXJ3, FOXK1, FOXK2, FOXL1, FOXL2, FOXM1, FOXN1, FOXN2, FOXN3, FOXN4,
FOXO1, FOXO3, FOXO4, FOXO6, FOXP1, FOXP2, FOXP3, FOXP4, FOXQ1, FOXR1, FOXR2, FOXS1, FPR1, FPR2, FPR3, FRAS1, FRAT1, FRAT2, FRMPD2, FRS2, FRS3, FRY, FRYL, FST, FURIN,
FUS, FXN, FYB1, FYN, FYRD1, FZD1, FZD5, FZD7, FZD8, G2E3, GAB2, GABARAP, GABARAPL1, GABARAPL2, GABPB1, GABPB2, GABRE, GAD2, GAK, GALE, GAPDH, GAPDHS, GAPT, GAPVD1, GART,
GAS2, GAS2L1, GAS2L2, GAS2L3, GAS6, GAS7, GATA1, GATA2, GATA3, GATA4, GATA5, GATA6, GATB, GBA1, GBA2, GBF1, GCH1, GCK, GDAP1, GDE1, GDF1, GDF10, GDF11, GDF15, GDF2,
GDF3, GDF5, GDF6, GDF7, GDF9, GDI1, GDI2, GDNF, GDPD1, GDPD2, GDPD3, GDPD4, GDPD5, GEM, GEMIN2, GEMIN4, GEMIN5, GEMIN6, GEN1, GET3, GFAP, GFI1, GFI1B, GFM1, GFM2,
GIGYF2, GIMAP4, GIMAP6, GIMAP7, GIMAP8, GIT1, GIT2, GLDN, GLI1, GLI2, GLI3, GLI4, GLIS1, GLIS2, GLIS3, GLO1, GLRX, GLT8D1, GMPS, GNA11, GNA12, GNA13, GNA14, GNA15, GNAI1,
GNAI2, GNAI3, GNAL, GNAO1, GNAQ, GNAS, GNAT1, GNAT2, GNAT3, GNAZ, GNB1, GNB2, GNB3, GNB4, GNB5, GNE, GNG2, GNPNAT1, GOLGA6L2, GOPC, GORASP2, GP9, GPATCH2L, GPATCH8, GPCPD1,
GPD1, GPD1L, GPD2, GPI, GPN2, GPNMB, GPR149, GPR34, GPR37, GPR65, GPR84, GPRIN3, GPT, GPT2, GPX1, GRAP, GRAP2, GRAPL, GRB2, GRIA1, GRID2IP, GRIN1, GRIN2A, GRIN2B, GRIP1,
GRIP2, GRK1, GRK2, GRK3, GRK4, GRK5, GRK6, GRK7, GRM8, GRN, GRTP1, GSK3A, GSK3B, GSR, GSTO1, GSTO2, GTF2E1, GTF3A, GTPBP2, GTPBP4, GUCA1A, GUCA1B, GUCA1C, GUCY1A1, GUK1,
GYS1, GYS2, GZF1, GZMA, GZMB, GZMH, GZMK, H2AC18, H3-3A, H3-3B, H3-4, H3-5, H3-7, H3C1, H3C10, H3C11, H3C12, H3C13, H3C14, H3C15, H3C2, H3C3, H3C4, H3C6, H3C7,
H3C8, H4C1, H4C11, H4C12, H4C13, H4C14, H4C15, H4C16, H4C2, H4C3, H4C4, H4C5, H4C6, H4C7, H4C8, H4C9, HABP2, HACD3, HACE1, HAND1, HAPLN2, HBB, HBEGF, HCAR2, HCAR3,
HCK, HCLS1, HCN3, HDAC1, HDAC10, HDAC11, HDAC2, HDAC3, HDAC4, HDAC5, HDAC6, HDAC7, HDAC8, HDAC9, HEATR6, HECTD1, HECTD2, HECTD3, HECW1, HECW2, HELB, HELLS, HELZ2, HENMT1, HERC2,
HERC3, HERC4, HERC5, HERC6, HEXA, HEXB, HFE, HFM1, HGF, HGFAC, HGS, HHATL, HIC1, HIC2, HIF1A, HINT1, HINT2, HINT3, HIP1R, HIPK1, HIPK2, HIPK3, HIPK4, HIVEP1, HIVEP2,
HIVEP3, HK1, HK3, HLA-B, HLA-DMB, HLA-DOB, HLA-DPA1, HLA-DQA1, HLA-DQA2, HLA-DQB1, HLA-DRA, HLA-DRB1, HLA-DRB5, HLCS, HMCN1, HMCN2, HMGA2, HMMR, HMOX1, HNF4A, HNRNPA0, HNRNPA1, HNRNPA1L2, HNRNPA2B1, HNRNPA3,
HNRNPAB, HNRNPC, HNRNPCL1, HNRNPCL2, HNRNPD, HNRNPDL, HNRNPM, HOPX, HPCA, HPCAL1, HPCAL4, HPGDS, HPRT1, HRAS, HRH2, HROB, HS1BP3, HSF1, HSF2, HSF4, HSFX1, HSFX2, HSP90AA1, HSP90AB1, HSP90B1,
HSPA12A, HSPA12B, HSPA13, HSPA14, HSPA1A, HSPA1B, HSPA1L, HSPA2, HSPA4, HSPA4L, HSPA5, HSPA6, HSPA8, HSPA9, HSPB1, HSPB2, HSPB3, HSPBP1, HSPD1, HSPG2, HSPH1, HTR2A, HTRA1, HTRA2, HTT,
HUNK, HUWE1, HYOU1, ICA1, ICMT, IDE, IFIH1, IFIT1, IFIT1B, IFIT2, IFIT3, IFIT5, IFNG, IFT43, IFT88, IGBP1, IGDCC3, IGF1, IGF1R, IGF2, IGF2R, IGFBP7, IGFBPL1, IGHV3-11, IGHV3-15,
IGHV3-43D, IGHV4-38-2, IGLL5, IGSF9B, IKBKB, IKBKG, IKZF1, IKZF2, IKZF3, IKZF4, IKZF5, IL10, IL10RA, IL16, IL18R1, IL18RAP, IL1B, IL2, IL23R, IL6, ILK, ILKAP, IMMT, IMPA1, IMPA2,
INF2, INHA, INHBA, INHBB, INHBC, INHBE, INPP5B, INPP5D, INPP5E, INPP5J, INPP5K, INPPL1, INS, INS-IGF2, INSIG1, INSIG2, INSR, INSRR, INVS, IP6K1, IP6K2, IP6K3, IPCEF1, IPMK, IPO5,
IQCB1, IQGAP1, IQGAP3, IQSEC1, IQSEC2, IQSEC3, IRAK1, IRAK2, IRAK3, IRF8, IRGM, IRS1, IRS2, IRS4, ISG15, ISL1, ISY1, ISY1-RAB43, ITCH, ITGA2B, ITGA4, ITGA8, ITGAM, ITGAX, ITGB2,
ITIH1, ITIH2, ITIH3, ITIH4, ITIH5, ITIH6, ITLN1, ITPKB, ITPKC, ITPR1, ITPR2, ITPR3, ITSN1, ITSN2, IYD, JAK1, JAK2, JAK3, JARID2, JDP2, JUN, JUNB, JUP, KANK1, KANK2,
KANK3, KANK4, KAT2A, KAT2B, KAT5, KAT6A, KAT6B, KAT7, KAT8, KBTBD7, KCNH2, KCNIP1, KCNIP2, KCNIP3, KCNIP4, KCNJ6, KCNMA1, KCNU1, KCTD17, KCTD19, KCTD2, KCTD5, KCTD9, KDM4A, KDM4B,
KDM4C, KDM4D, KDM4E, KDM5A, KDM5B, KDM5C, KDM6A, KDM6B, KDM7A, KDR, KEAP1, KEL, KERA, KIAA0319, KIAA0319L, KIAA1586, KIAA1614, KIDINS220, KIF11, KIF12, KIF13A, KIF13B, KIF14, KIF15, KIF16B,
KIF17, KIF18A, KIF18B, KIF19, KIF1A, KIF1B, KIF1C, KIF20A, KIF20B, KIF21A, KIF21B, KIF22, KIF23, KIF24, KIF25, KIF26A, KIF26B, KIF27, KIF2A, KIF2B, KIF2C, KIF3A, KIF3B, KIF3C, KIF4A,
KIF4B, KIF5A, KIF5B, KIF5C, KIF6, KIF7, KIF9, KIFC1, KIFC2, KIFC3, KIT, KLC1, KLC2, KLC3, KLC4, KLF1, KLF10, KLF11, KLF12, KLF13, KLF14, KLF15, KLF16, KLF17, KLF2,
KLF3, KLF4, KLF5, KLF6, KLF7, KLF8, KLF9, KLHDC1, KLHDC10, KLHDC2, KLHDC9, KLHL1, KLHL24, KLHL29, KLK6, KMO, KMT2A, KMT2B, KMT2C, KMT2D, KMT5A, KRABD1, KRABD3, KRABD4, KRABD5,
KRAS, KRT84, KRT85, KSR1, KXD1, KYAT1, KYAT3, L1CAM, L3MBTL3, LACC1, LAMA1, LAMA2, LAMA3, LAMA4, LAMA5, LAMC1, LAMC2, LAMC3, LAMP1, LAMP2, LAPTM5, LBR, LCK, LCMT2, LCOR,
LCP1, LCP2, LDHA, LDHAL6A, LDHAL6B, LDHB, LDHC, LEFTY1, LEFTY2, LEKR1, LETM1, LGALS4, LGALS8, LGR4, LGR5, LGR6, LHX9, LIG4, LILRA1, LILRA2, LILRB2, LIMA1, LIMCH1, LIMD1, LIMD2,
LIMK1, LIMK2, LIMS1, LIMS2, LIMS3, LIMS4, LIN28A, LINGO1, LINGO2, LINGO3, LINGO4, LIPN, LLGL1, LLGL2, LMCD1, LMNA, LMNB1, LMNB2, LMO2, LMO3, LMO7, LMX1A, LMX1B, LNX1, LNX2,
LOC102724560, LONP1, LONRF2, LONRF3, LPP, LPXN, LRGUK, LRIT1, LRIT3, LRP2BP, LRP5, LRP6, LRPPRC, LRRC1, LRRC18, LRRC28, LRRC32, LRRC37A, LRRC37A2, LRRC37A3, LRRC4, LRRC40, LRRC47, LRRC7, LRRC8C,
LRRK1, LRSAM1, LSM10, LSM2, LSM3, LSM4, LSM5, LSM6, LSM7, LSM8, LSP1, LTA4H, LTK, LUC7L, LUC7L2, LUC7L3, LY86, LY96, LYN, LYST, MACF1, MAF, MAF1, MAG, MAGI1,
MAGI2, MAGI3, MAGIX, MALRD1, MALT1, MAMDC4, MAN1B1, MANF, MAOA, MAOB, MAP1A, MAP1B, MAP1LC3A, MAP1LC3B, MAP1S, MAP2, MAP2K1, MAP2K2, MAP2K3, MAP2K4, MAP2K5, MAP2K6, MAP2K7, MAP3K1, MAP3K10,
MAP3K11, MAP3K12, MAP3K13, MAP3K14, MAP3K15, MAP3K19, MAP3K2, MAP3K21, MAP3K3, MAP3K4, MAP3K5, MAP3K6, MAP3K7, MAP3K8, MAP3K9, MAPK1, MAPK10, MAPK11, MAPK12, MAPK13, MAPK14, MAPK15, MAPK3, MAPK4, MAPK6,
MAPK7, MAPK8, MAPK8IP1, MAPK8IP2, MAPK8IP3, MAPK9, MAPKAP1, MAPT, MARCHF1, MARCHF4, MARCHF5, MARCO, MARK1, MARK2, MARK3, MARS1, MAST1, MAT1A, MAT2A, MATK, MATR3, MAX, MAZ, MBP, MBTPS1,
MC1R, MCCC1, MCCC2, MCEMP1, MCM3, MCM3AP, MCM6, MCOLN1, MCU, MDH1B, MDM2, MDN1, MECOM, MECP2, MED12L, MED15, MEF2A, MEF2C, MEF2D, MELK, MERTK, MET, MFAP1, MFF, MFHAS1,
MFN1, MFN2, MFSD1, MGAM, MGLL, MGMT, MIB1, MIB2, MICAL1, MICAL2, MICAL3, MICALL1, MICALL2, MIEF1, MIEF2, MIP, MITF, MKI67, MKKS, MKNK1, MKNK2, MLLT3, MMAB, MME, MMEL1,
MMRN1, MMS19, MNDA, MNT, MOB3C, MOCS3, MOGS, MON2, MOS, MOSPD1, MOSPD3, MPC2, MPDZ, MPEG1, MPHOSPH8, MPP1, MPP2, MPP3, MPP4, MPP7, MPRIP, MPST, MPZ, MRAP, MRAS,
MRC1, MRE11, MRGBP, MRPL12, MRPL16, MRPL2, MRRF, MRTO4, MS4A14, MS4A4A, MS4A6A, MSH2, MSH5, MSN, MST1R, MSTN, MT-ATP6, MT-ND2, MT-ND3, MTA1, MTF1, MTHFD2, MTM1, MTMR1, MTMR2,
MTMR3, MTMR4, MTOR, MTPN, MTSS1, MUL1, MX1, MX2, MXD1, MXD3, MXD4, MXI1, MXRA8, MYB, MYBL1, MYBL2, MYC, MYCBP2, MYCN, MYD88, MYH1, MYH10, MYH11, MYH13, MYH14,
MYH15, MYH2, MYH3, MYH4, MYH6, MYH7, MYH7B, MYH8, MYH9, MYL1, MYL10, MYL11, MYL12A, MYL12B, MYL2, MYL3, MYL4, MYL5, MYL6, MYL6B, MYL7, MYL9, MYNN, MYO10, MYO15A,
MYO16, MYO18A, MYO18B, MYO19, MYO1A, MYO1B, MYO1C, MYO1D, MYO1E, MYO1F, MYO1G, MYO1H, MYO3A, MYO3B, MYO5A, MYO5B, MYO5C, MYO6, MYO7A, MYO7B, MYO9A, MYO9B, MYOC, MYRFL, MYSM1,
MZF1, NAA38, NACC1, NACC2, NADSYN1, NAE1, NAIP, NAMPT, NANOG, NAP1L2, NAP1L4, NAPRT, NAPSA, NAT2, NAXD, NBR1, NCALD, NCAM1, NCAPH, NCBP1, NCBP2, NCBP2L, NCF1, NCF2, NCF4,
NCK1, NCK2, NCKAP1L, NCS1, NCSTN, NDOR1, NDUFAB1, NDUFAF7, NDUFB6, NDUFS4, NDUFS8, NDUFV1, NDUFV2, NEDD4, NEDD4L, NEDD8, NEDD8-MDP1, NEFL, NEIL3, NEK1, NEK10, NEK2, NEK9, NELL2, NES

Kinase: LRRK2 (leucine rich repeat kinase 2)
